Organism: Homo sapiens
Source: DisGeNET, all sources
Class: Mental or Behavioral Dysfunction

Score 0.3 or more (16):
- APP (amyloid beta precursor protein)
- HTRA1 (HtrA serine peptidase 1)
- NOTCH3 (notch receptor 3)
- NECTIN2 (nectin cell adhesion molecule 2)
- CLU (clusterin)
- PICALM (phosphatidylinositol binding clathrin assembly protein)
- CACNA1C (calcium voltage-gated channel subunit alpha1 C)
- SORL1 (sortilin related receptor 1)
- BIN1 (bridging integrator 1)
- FA2H (fatty acid 2-hydroxylase)
- COL4A1 (collagen type IV alpha 1 chain)
- CR1 (complement C3b/C4b receptor 1 (Knops blood group))
- IL1B (interleukin 1 beta)
- EIF2B5 (eukaryotic translation initiation factor 2B subunit epsilon)
- BACE1 (beta-secretase 1)
- TAFA2 (TAFA chemokine like family member 2)

Score 0.1 to 0.3 (363):
ADAM10, PPP1R9B, BDNF, DMD, MTOR, PIK3CA, SCN1A, ACTR3, AKT1, GRIN2B, INSR, SPAST, GDNF, SLC2A1, SPG11, KCNQ2, MECP2, SPTBN2, COASY, CD36, ATP13A2, FAS, ATM, BRAF, FGFR3,
CFH, ITPR1, MAOA, PTEN, ATXN1, SCN2A, SCN8A, SPP1, PPARGC1A, ATP1A3, KRIT1, CTNS, FGF14, HARS1, KCNMA1, LAMA2, LAMP2, NFIA, NPC1, TSC2, GJB6, SPART, POMT2, TWNK, GJC2,
BBS10, POMK, BBS12, TMEM240, TUBB2B, ACHE, ACTN1, ADCY2, ADD3, ALOX12B, SLC25A4, APOE, ATP2B2, ATR, AUH, BCHE, BNIP3L, C1QA, C1R, CDH4, CENPE, CHRM3, CHRNA4, CHRNG, COL1A1,
COL3A1, COL5A1, COL5A2, COMT, CREB1, CRP, CSF2, CTSK, DCC, ACE, DDB2, DGUOK, DHCR7, DLG4, DYRK1A, EBF1, EDN3, EPO, EPRS1, ERCC2, ERCC3, ERCC4, ERCC5, ERF, ESR1,
FBN1, FKTN, GPC4, FGD1, FLNA, FMR1, GABPA, GABRD, GABRG2, GBA1, GBE1, GCDH, GJB2, GLA, GM2A, GNAS, GRID2, GSK3B, HTT, CFHR1, HMGB1, IGF1, IL6, IL10, IRAK1,
ITGA7, KCNQ3, KIF5A, KRT6A, KRT6B, KRT16, KRT17, KRT81, KRT83, KRT86, LAMC2, LASP1, MAG, MAPT, MEOX1, MTHFR, MT-ND5, NR4A2, MT-TF, MT-TH, MT-TK, MT-TL1, MT-TP, MT-TQ, MT-TS1,
MT-TS2, MYH3, NAGA, NFE2L2, NGF, NPHP1, NRGN, OCRL, PCNT, PEX1, PEX6, PEX10, PEX12, PEX13, PEX14, PGM3, PIK3CB, PIK3CD, PIK3CG, POLG, PKIB, PRKCG, MAPK1, PRNP, PSEN1,
PTCH1, PVALB, PEX19, PEX2, PEX5, RBBP8, RMRP, RTN2, SCN1B, SCN9A, SDHA, SDHB, SDHC, SDHD, ST6GAL1, SLC18A2, SNCA, SOD1, SPR, STAT1, STAT4, SULT2B1, TGFBR2, TGM1, TK2,
TLR4, TNF, TP53, TSC1, HIRA, UBA1, USH2A, VEGFA, XPA, XPC, XRCC4, GDF5, SMC1A, LAGE3, CDC45, LTBP4, PEX3, IKBKG, AGPS, CADPS, EIF4G3, PEX11B, SUCLA2, CACNA1G, PHOX2B,
SLC7A7, SMC3, CTDP1, LARGE1, CRLF1, KL, ADIPOQ, PLAA, PEX16, ATG5, MPDU1, GDF3, SKIC3, DNAJC6, AP5Z1, TSFM, RBM12, AASS, SLC25A15, TRAIP, KATNB1, SLC30A9, SEC23B, POMT1, PLK4,
WDR4, SDCCAG8, CFHR3, TBC1D8, POLG2, PDCD10, PNKP, DOLK, CEP152, MYT1L, PSD3, SIRT1, TARDBP, ABCA5, CLCF1, DSTYK, MTO1, ABCA12, PTPN22, DISC1, GMPPB, SEC61A1, RRM2B, HP1BP3, SOST,
TPRKB, UBR5, TRIM34, TSPEAR-AS1, TSPEAR, GNG2, RIN2, TMCO1, ADAMTSL4, LZTFL1, RBFOX1, APTX, TTC19, POMGNT1, OSGEP, PEX26, NUP133, CPAP, PARP6, NUP107, KCNT1, ALOXE3, IRF2BPL, ROBO3, NSD1,
SMYD3, PORCN, ALG12, FKRP, ALG9, CLMP, ALG13, PANK2, OPA3, CCM2, ADGRV1, DTNBP1, ATRIP, NKX6-2, WDR73, ALG2, MTRFR, BBIP1, MARS2, STX1B, TP53RK, CYP2U1, NLRP3, LRRK2, SDR9C7,
TMEM132D, TTC8, MTFMT, CCDC78, METTL23, CYP4F22, C22orf39, BBS5, DNAJC21, VPS37A, DSG4, PPM1N, B3GALNT2, ARL6IP6, CEP120, NAGS, TTC21A, IBA57, TSNARE1, C9orf72, NAALADL2, CFAP299, MAGI3, MYO1H, MCIDAS,
NIPAL4, HCN1, GDF6, LINC02389, TRIM6-TRIM34, LIPN, SDHAF1, PFN1P1, KLLN, BIVM-ERCC5, LINC01505, KCNMA1-AS1, LINC01814

Score below 0.1, mostly text-mined (1249):
ACTB, CASP1, CASP3, GRM5, NEFL, PPARG, SYP, ALB, CRK, MAPK14, NRG1, LEP, PDE4A, S100B, SLC6A3, SNAP25, AIMP2, GRAP2, CLOCK, AHSA1, RNF19A, POLDIP2, TREM2, CNR1, DBN1,
DPP4, GFAP, IGFALS, RELN, CCL2, SMUG1, PINK1, MIR34A, ALDH2, CD33, CDK5, CREBBP, CUX1, DRD2, GCG, GRN, NR3C1, HCLS1, HCRT, HMOX1, IL2RB, ITIH4, MME, MMP9, MTR,
CFP, SLC6A4, TCF3, TNFRSF1B, TRPM2, KHSRP, PSIP1, SIGLEC7, SERPINA3, AGER, AGTR1, APOA1, CACNA1A, RUNX1T1, CDR1, AKR1C4, CST3, ENO2, EPHB2, ERBB4, ESR2, GAD1, HDAC2, HSD11B1, IL17A,
IL18, PTPA, MAPK8, PTGS2, SGCA, ST3GAL4, VSNL1, TP63, LGI1, HDAC6, TOMM40, PCDH19, NUFIP2, COPD, AGT, ANGPT1, B2M, CALB1, CASP6, CDK9, CHAT, CHRNA7, CRH, DAG1, DRD1,
EGF, EGR1, GH1, GJA1, GRIA1, GRM2, GRM3, HTR2A, IFNA1, IFNA13, IFNB1, IFNG, IL1A, IL4, IRS1, LCN2, NUBP1, NFKB1, NOS1, NOS2, NOS3, NOTCH1, NTS, PAEP, PSEN2,
PTH, RAC1, REN, SET, SLC1A2, SLC6A8, TGFB1, TLR2, TM7SF2, TTR, YWHAZ, PDE5A, PER3, SYNJ1, SQSTM1, ABCA7, TMEM106B, SESN2, MIR137, MIR146A, PERCC1, ABCA1, AIF1, ALK, ALOX15,
AQP4, BCL2, BMP1, CAT, CBS, CD14, CD40, CETP, CHI3L1, CRMP1, CX3CR1, CYBB, CYP19A1, DCX, DECR1, PTK2B, GIP, GLP1R, GRIA2, GTF2H1, GTF2I, HIF1A, HSPA5, HTR1A, HTR6,
IAPP, IDE, IGFBP5, LGALS3, LIMK1, MAOB, MPO, MT-CO2, RNR2, NF1, NTF3, PDE4D, PLA2G1B, PPARA, PRCP, PRKAA1, PRKAA2, PRKAB1, MAPK3, REST, CCL11, CX3CL1, SLC18A3, SNCB, SNCG,
SOAT1, SST, STAT3, CDKL5, TCF4, TPO, UTRN, WAS, ANP32A, DENR, ARHGEF7, GTF2IRD1, HDAC9, DNM1L, SIGMAR1, KHDRBS1, NRG3, CYP46A1, HRH3, ARC, WWC1, DAPK2, NUP62, FGF21, REM1,
UBQLN2, NOX4, ASCC1, DCTN4, NRN1, PGPEP1, EHMT1, FOXP2, RAB39B, PLB1, STH, MIR132, CCR2, C20orf181, H3P40, ADCYAP1, ADM, ADRA2A, ANK3, ANPEP, APOB, APOC3, ATP5F1A, AVP, BGLAP,
BMP2, BRCA1, BRCA2, C3, C3AR1, C5AR1, CALR, CAPN1, CASP2, CAV1, CEBPB, CHRNA5, CNTF, CRHR1, CSF1R, CTNNB1, DAB1, DBH, DLG2, DNMT3A, DRD3, DRD4, RCAN1, DUSP1, DVL1,
TOR1A, EEF1A2, EIF4E, EP300, EPHA4, FANCD2, FGFR1, FUS, OPN1MW, GDI1, GJB1, GRIN2A, GRP, HDAC1, HGF, HSPA4, HSPB2, IDUA, IGF1R, IGF2, IGFBP3, IL13, IDO1, CXCL10, ITGAM,
ITPK1, JAK2, KCND3, KCNJ13, KCNK2, KDR, RPSA, LRP1, LRP2, MDM2, MEF2C, MGAT1, MSMB, MST1, NGFR, OPHN1, ORM1, P2RX7, PAFAH1B1, PAK3, SLC26A4, ABCB1, PPID, PREP, PRKCA,
PSPN, PSPH, PTPN11, MOK, OPN1LW, REG1A, RPS6KA3, RPS6KB1, TSPAN31, SCD, SELP, SETMAR, SHBG, SLC2A3, SLC6A9, SMS, SOD2, SRPK2, STXBP1, STXBP3, ABCC8, SYN1, CNTN2, TFPI, THY1,
TJP1, TNFRSF1A, TXN, UBE3A, VCAM1, VCP, VDR, VIPR2, TRPV1, CLIP2, YWHAE, ZMYM2, PLA2G7, FGF23, PLA2G6, UNC5C, RIPK1, HDAC3, CDK5R1, APLN, EIF2S2, TOP3B, AIFM1, MSC, NRXN1,
NTN1, GDF15, PTGES, ABCB6, PPIF, CEBPZ, MPZL2, OLIG2, RIDA, STUB1, TUBA1B, PDE10A, ADAMTS13, SIRT2, DKK1, PHF8, ASTN2, SYNM, ADNP, SIRT3, FRRS1L, FTSJ1, TPSG1, FOXP1, INTU,
TMEM97, RMC1, HOOK1, NANS, TREM1, NLGN3, CC2D1A, RCBTB1, SMPD3, PAG1, CTNNBL1, PCBP4, SEMA6A, CIP2A, SNX27, TAAR1, BPIFA2, RBFOX3, PCSK9, NPAS4, DAOA, RAB40AL, GOLGA6A, RTL1, MIR106A,
MIR181A2, MIR188, MIR206, MIR21, MIR96, MIR574, OPN1MW2, OCLN, OPN1MW3, LINC02210-CRHR1, A2M, ABO, ACAT1, ACTG1, ACTG2, ADA, ADCYAP1R1, ADH5, ADK, ADORA1, ADORA2A, PARP1, ADRB1, GRK2, AGRP,
AGTR2, AHR, ALOX5, AMPH, ANGPT2, ANXA1, ANXA7, APBA2, APBB1, APBB2, AIRE, APOC1, APOH, KLK3, AR, ARSA, ARSD, ASL, ASMT, ALDH7A1, ATP6V1B2, ATP7A, KIF1A, AVPR1A, ADGRB3,
BBS1, BBS2, BCL2A1, BMI1, BMP4, BUB1B, C5, VPS51, CAD, CALB2, CALCA, CALCR, CALM1, CALM2, CALM3, CAMK4, CAMK2A, CAMK2B, CAMK2G, CAMP, CAST, CASP4, CASP9, CBR1, CCND2,
CDC42, CDH1, CDH5, CDH15, CDKN2A, CECR, CETN1, CEACAM4, CHML, CHN1, LYST, CIRBP, CISH, CLCN3, CLN3, CLN5, CMKLR1, CNR2, COL17A1, KLF6, CORT, COX8A, CP, CSF3, CTF1,
CTNND2, CTRL, CTSB, CXADR, CYC1, CYP1A2, CYP1B1, CYP2C19, CYP2D6, CYP27A1, DAO, DARS1, DBP, COCH, DLST, DNMT1, DOCK3, DPYSL2, DSPP, DUSP2, TYMP, S1PR1, EDN1, EEF1A1, EIF2S1,
EIF2B1, EIF2S3, ELK3, EMD, DMTN, EPHA1, EPOR, ERBB3, ETV3, F3, F8, F12, FABP3, FABP5, ACSL4, FANCB, FAT1, FBLN2, FCN2, FDPS, FES, FGF2, FGFR2, VEGFD, FOXG1,
FOXM1, FOXO1, FLT1, AFF2, FOLH1, FOLR1, FXN, ADAM2, FUT1, FYN, GABRA5, GAD2, GAS6, GBA1LP, GCHFR, GCY, GDF1, GDF2, MSTN, GHR, GHRH, GLB1, GLI3, GLRA2, GLS,
GLUL, GNG4, GOT2, GPI, GRK5, GPX1, GPX4, GRB10, GRIN1, GRIN2D, GRPR, GSTT1, GTS, GZMH, HBM, HDC, HFE, HINT1, HLA-DRB1, NR4A1, HOXA1, HOXD13, HP, HPX, AGFG1,
HRES1, PRMT2, HTR1F, HTR2C, HTR4, HTR5A, HTR7, ICAM1, ID1, IDH1, IDS, IFIT1, IGFBP4, IKBKB, IL1RAP, IL6R, IL9, IL12A, INPP5D, IRF1, IRF3, ITPR3, JARID2, KCNA1, KCNA2,
KCNB1, KCNJ6, KCNS3, KNG1, KRT7, LCT, LDLR, LGALS9, LMNA, LMNB1, LPL, LRP5, LY6E, CAPRIN1, MAP2, MBP, MCC, MEF2A, MAP3K5, MEN1, MET, MIF, ATXN3, MAP3K11, KMT2A,
NR3C2, TRPM1, MMP2, MMP12, MMP13, MNAT1, CD200, MT1A, MT1B, MT1E, MT1F, MT1G, MT1H, MT1JP, MT1M, MT1L, MT1X, MT-CO1, MTM1, MTNR1A, MT-TW, MUSK, MUTYH, MX1, MYCN,
NAGLU, NAIP, CEACAM6, NUCLEOLIN, NEDD4, NEUROD2, NFATC2, NFIB, NFIC, NFIX, NMB, NQO2, NOVA2, PNP, NPPA, NPTX2, NPY5R, NTRK1, NR4A2, OPRK1, OPRL1, OPRM1, ORM2, OXTR, P2RX1,
P2RX3, P2RX4, P2RX5, P2RY1, P2RY2, P4HB, SERPINE1, PAK1, PAK2, PCSK1, PCSK5, PDE2A, PDE9A, ENPP2, PDYN, SERPINF1, PEPD, PER1, PIM1, PITX2, PITX3, PKM, PLA2G4A, PLAT, PLD1,
PLD2, PLP1, PLXNA2, PLXNB1, PNOC, PMP22, PNN, POLD1, POMC, POR, PPARD, PPP2R2B, PPP3CA, PRKAR1A, PRKCB, MAP2K7, EIF2AK2, PRODH, LGMN, PSG5, PSMB9, PSMC1, PSMD7, PTBP1, PTGER3,
PTGS1, PTH1R, PTPN1, PTPRA, PTPRG, PTS, PTX3, ALDH18A1, RAB27A, RAPSN, RARB, RARRES2, RASA1, RBM3, RBP4, RELA, RENBP, RFC1, RHO, RNH1, ROS1, RPS27A, RXRA, RYR2, S100A1,
S100A8, S100A12, ATXN2, ATXN8OS, CCL4, SELE, SFRP1, SH3GL2, SLC1A3, SLC2A4, SLC5A2, SLC6A12, SLC6A13, SLC9A1, SLC10A1, SLC12A2, SLC16A1, SLC16A2, SLC18A1, SLC19A1, SOS1, SPTBN1, SREBF1, TRIM21, VAMP2,
SYT1, TACR1, TAF1, TAL1, TAT, HNF1B, PPP1R11, TDO2, THBS1, ICAM5, NR2E1, TSPAN7, CLDN5, TNNT2, TPM1, TPM2, TPT1, HSP90B2P, TTN, TUBA4A, TYR, TYRO3, TYROBP, UBC, SUMO1,
UCHL1, UFD1, NR1H2, UQCRFS1, USF1, VGF, VIP, VLDLR, EIF4H, WNT5A, XPNPEP1, YY1, ZIC2, ZNF224, LRP8, DEK, PRRC2A, EPM2A, PSCA, AP3B2, KDM5C, FZD4, SRPX, NCK2, ENC1,
PSMG1, RNASET2, IRS2, BECN1, TNK1, MBTPS1, TNFSF10, FADD, SUCLG2, GALR2, SYNGAP1, PROM1, ST3GAL5, EIF2B4, EIF2B2, MBD2, SELENBP1, NOL3, CDKL2, CCRL2, SEMA5A, ARTN, USP2, LATS1, SLC16A4,
SLC16A3, P2RX6, ATG12, SYNGR3, PCSK7, ARHGEF2, SLC33A1, DCLK1, NOG, AIMP1, MFHAS1, SRSF11, TGM5, GLP2R, EFTUD2, NRXN3, LIPG, ABCG2, ITM2B, HOMER2, FHL5, AKAP6, CCL4L2, ABCG1, RGS6,
SETD1A, HDAC4, MAGI2, MVP, MED12, SCO2, AKT3, TOM1, IL18BP, HUWE1, PQBP1, ACTR2, NAMPT, ATP6AP2, RNF41, TSHZ1, PSME3, GDF11, CALCOCO2, RABEPK, CNKSR1, RTN3, LANCL1, MICU1, TUBB3,
TUBB4A, NOD1, RAPGEF3, SPON1, C1D, BAIAP2, NPC2, TXNRD2, TXNIP, CELF1, OGA, CHL1, NES, ARPP21, CPLX2, CPLX1, PPP1R13L, MMP24, GADD45G, EHMT2, RALBP1, BTG3, EBNA1BP2, SDS, RIPK3,
RAPGEF4, DUSP14, TPPP, CIT, CAPN10, IL1RAPL1, WDR45, FAM107A, WIF1, PARK7, ACOT7, COPZ1, DLGAP4, ARHGEF15, ATF6, SHANK2, P2RX2, TRIM32, SMG1, NMNAT2, ARHGAP26, STAB1, CYFIP1, NBEAL2, MCF2L,
AGTPBP1, SATB2, TRIM2, CRTC1, NCS1, SF3B1, ANGPTL2, HEY2, CABIN1, SRRM2, MMD, MAPK8IP2, PLD3, CADM1, BRD1, SLC24A2, FBXO7, QPCT, BACE2, POU2F3, SH2B1, CHMP2B, ATRNL1, CNTNAP2, GIGYF2,
TRPC4AP, FBXW8, SLC17A5, RNU1-1, AFF4, HCAR1, HTRA2, IGHD4-11, TBK1, ANKRD11, CD274, SNX8, DNMT3L, NRBF2, HDGFL3, SHANK1, GLRX2, FIS1, ATL1, RMDN1, SBDS, SDF4, CRBN, ABI3, GMIP,
NME8, SNX7, PRKAG2, ISYNA1, SCLY, CINP, ATP8A2, ADA2, BCL11A, SHC3, FXYD5, SETD4, FAM3B, RNF216, DGCR8, CCHCR1, TMED9, EPDR1, TET2, TRPM4, AHI1, NDE1, TRPM7, VPS13C, MTMR10,
CLN6, ANO1, SLC6A15, DARS2, RMDN3, NUDT15, CCDC91, CHDH, MEG3, ETNK1, ZNF407, CHD7, SYBU, NSUN5, VAC14, ALLC, ALG1, BARHL1, LXN, THOC2, AICDA, KIDINS220, AARS2, PCDH10, GBA2,
RAB40C, NGB, ARHGAP22, DLGAP3, ACE2, SIGIRR, TRPV4, SRR, NOD2, DCLRE1C, GIGYF1, GORASP1, WNK1, LYNX1, FTO, PLEKHF1, NKAP, TIPE2, TBL1XR1, CAMKMT, TTI2, FLAD1, SRCIN1, C19orf12, TRAPPC9,
MARVELD1, KLF16, TMTC1, LRMDA, ARL6, COA8, EBPL, LNX1, PTPN5, ABCC11, SHANK3, CHRFAM7A, HS6ST2, IL33, SLC39A13, WDR20, CHRDL1, MTDH, SFXN1, PRRT2, CDCA5, ADAT3, LMTK3, CSMD2, SLITRK1,
ESCO1, OMA1, LRG1, LRIG3, DEGS2, NIPA1, HSPB6, TANGO2, RBM45, CPO, IL31RA, PTCHD1, RSS, PDIK1L, GPBAR1, RMDN2, VPS13B, STOML3, ASXL1, ZNF778, KLHDC8B, CENPV, TUBB, SAMD9L, FOLH1B,
MICU2, NEIL2, FNDC5, ANKK1, MIF-AS1, CCDC141, HTR3E, TAAR6, ARMH1, STING1, HEPHL1, NANOS3, ACTBL2, GEN1, DNAAF3, IRF2BP2, IGFL1, ARMS2, CCL4L1, HES5, C1QL3, PTRHD1, SCGB1D4, MIR107, MIR126,
MIR134, MIR144, MIR155, MIR18A, MIR181C, MIR192, MIR196A1, MIR20A, MIR200B, MIR210, MIR212, MIR23B, MIR26B, MIR27A, MIR30B, MIR7-1, MIR7-2, MIR7-3, MDD1, POTEKP, GLRA4, ASS1P1, MIR342, MIR361, MIR383,
BDNF-AS, NPS, POTEM, MT1IP, SFTPA1, SNORD116@, MIR572, AD10, GS1-600G8.3, ZGLP1, MIR665, MIR301B, AD11, ECT, LINC01672, P2RX5-TAX1BP3, PGR-AS1, LOC102724560, UPK3B, CREST2, MTCO2P12, STIN2-VNTR, H3P28, H3P45

Disease: Impaired cognition
UMLS: C0338656
